LUDLU1
Homo sapiens, Harmonizome dataset CCLE Cell Line Gene Mutation Profiles

disease: carcinoma, squamous cell (Cell Line Ontology, CLO_0007417)

Set type: cell line
Association: gene-cell line associations by mutation of gene in cell line
Measurement: gene mutation by hybrid capture sequencing

Genes (79):
ACACA, ADAM28, ADGRG4, AKAP9, ALPK2, ASPH, ATP10A, BCR, BRCA2, BTG1, BTK, CLK1, CLTCL1, CSMD3, CSNK1D, DDR2, DIP2C, DYRK1A, EDN1, ELF4, EP300, EPHA6, EPHB6, ERCC6, FGFR3,
GRIA3, GRIN2B, GUCY2C, HIF1A, HNF1A, HSP90B1, ILK, ITPR2, KAT6B, KLK7, LATS2, LRGUK, LRP2, MAF, MAML3, MAP3K1, MARK2, MCM3AP-AS1, MECOM, MLLT3, MSH3, MYH11, NACA, NCAM1, NCOA3,
NEK3, NOTCH1, NPM1, NR1H2, NTRK1, NUP214, OLFM4, PAX3, PGGT1B, PGR, PIK3C2G, PRKD1, PRKDC, PTK6, RECQL4, RICTOR, RPS6KA5, RPS6KL1, SIK3, SMURF2, STK31, TMEM123, TP53, TP63, TRIM33,
TRPS1, TTN, VEGFC, ZNF668
